# Abnormality of the skull

Organism: Homo sapiens
Source: Enrichr library DisGeNET
Set type: genes associated with a disease
Resource: https://www.disgenet.org

Genes (70):
- ESCO2 (establishment of sister chromatid cohesion N-acetyltransferase 2)
- COLEC11 (collectin subfamily member 11)
- ZIC1 (Zic family zinc finger 1)
- SKI (SKI proto-oncogene)
- CDT1 (chromatin licensing and DNA replication factor 1)
- LRP5 (LDL receptor related protein 5)
- CEP152 (centrosomal protein 152)
- WDR35 (WD repeat domain 35)
- FGFR2 (fibroblast growth factor receptor 2)
- DPH1 (diphthamide biosynthesis 1)
- ALPL (alkaline phosphatase, biomineralization associated)
- PCNT (pericentrin)
- SMO (smoothened, frizzled class receptor)
- SNX10 (sorting nexin 10)
- CWC27 (CWC27 spliceosome associated cyclophilin)
- HNRNPK (heterogeneous nuclear ribonucleoprotein K)
- NOTCH3 (notch receptor 3)
- IFT52 (intraflagellar transport 52)
- TNFSF11 (TNF superfamily member 11)
- ORC4 (origin recognition complex subunit 4)
- CYP26B1 (cytochrome P450 family 26 subfamily B member 1)
- CENPE (centromere protein E)
- GNPTAB (N-acetylglucosamine-1-phosphate transferase subunits alpha and beta)
- ATR (ATR checkpoint kinase)
- SCARF2 (scavenger receptor class F member 2)
- RBBP8 (RB binding protein 8, endonuclease)
- PHEX (phosphate regulating endopeptidase X-linked)
- CDC45 (cell division cycle 45)
- DMP1 (dentin matrix acidic phosphoprotein 1)
- FGFR1 (fibroblast growth factor receptor 1)
- FBN1 (fibrillin 1)
- TCIRG1 (T cell immune regulator 1, ATPase H+ transporting V0 subunit a3)
- KAT6A (lysine acetyltransferase 6A)
- ORC6 (origin recognition complex subunit 6)
- ATRIP (ATR interacting protein)
- NPR2 (natriuretic peptide receptor 2)
- ORC1 (origin recognition complex subunit 1)
- POR (cytochrome p450 oxidoreductase)
- TGFBR2 (transforming growth factor beta receptor 2)
- CDH11 (cadherin 11)
- TRPS1 (transcriptional repressor GATA binding 1)
- SLC2A10 (solute carrier family 2 member 10)
- PDGFRB (platelet derived growth factor receptor beta)
- RAB23 (RAB23, member RAS oncogene family)
- ALX4 (ALX homeobox 4)
- TRAIP (TRAF interacting protein)
- MEGF8 (multiple EGF like domains 8)
- CPAP (centrosome assembly and centriole elongation protein)
- COLEC10 (collectin subfamily member 10)
- TGFBR1 (transforming growth factor beta receptor 1)
- RSPRY1 (ring finger and SPRY domain containing 1)
- FGFR3 (fibroblast growth factor receptor 3)
- TCF12 (transcription factor 12)
- IFT43 (intraflagellar transport 43)
- B3GLCT (beta 3-glucosyltransferase)
- TWIST1 (twist family bHLH transcription factor 1)
- CDC6 (cell division cycle 6)
- SON (SON DNA and RNA binding protein)
- ENPP1 (ectonucleotide pyrophosphatase/phosphodiesterase 1)
- EFNB1 (ephrin B1)
- ANTXR2 (ANTXR cell adhesion molecule 2)
- ERF (ETS2 repressor factor)
- CLCN7 (Cl-/H+ antiporter 7)
- PLK4 (polo like kinase 4)
- WDR19 (WD repeat domain 19)
- IFT122 (intraflagellar transport 122)
- PPP1CB (protein phosphatase 1 catalytic subunit beta)
- COL10A1 (collagen type X alpha 1 chain)
- MASP1 (MBL associated serine protease 1)
- GMNN (geminin DNA replication inhibitor)
